Compound: PD229799
Species: Homo sapiens
Database: Probes & Drugs

Targets (12):
- ALDH1A1 (aldehyde dehydrogenase 1 family member A1): biochemical pActivity 4.55
- CASP1 (caspase 1): biochemical pActivity 5.3
- CASP7 (caspase 7): biochemical pActivity 5.3
- GAA (alpha glucosidase): biochemical pActivity 4.47
- GLA (galactosidase alpha): biochemical pActivity 4.45
- HPGD (15-hydroxyprostaglandin dehydrogenase): biochemical pActivity 4.5
- HSD17B10 (hydroxysteroid 17-beta dehydrogenase 10): biochemical pActivity 4.55
- IMPA1 (inositol monophosphatase 1): biochemical pActivity 6.9
- KDM4E (lysine demethylase 4E): biochemical pActivity 4.55
- LEF: biochemical pActivity 5.8
- MAPK1 (mitogen-activated protein kinase 1): biochemical pActivity 4.6
- TSHR (thyroid stimulating hormone receptor): biochemical pActivity 5.5
